# pityriasis rubra pilaris

Organism: Mus musculus
Source: Rat Genome Database disease ontology annotations
Evidence codes: IAGP association of genotype and phenotype; ISO sequence orthology

A skin disease that is characterized by hyperkeratotic follicular papules coalescing into orange-red scaly plaques, islands of sparing, and palmoplantar keratoderma.

Genes annotated directly (1):
- Card14 (caspase recruitment domain family, member 14): IAGP from MouseDO; ISO from CTD; ISO from OMIM; 1 more

Identifier: DOID:9212
Synonyms: Devergie's disease; PRP
Parent terms: is a Pityriasis
Child terms with annotated genes: Familial Pityriasis Rubra Pilaris (1)
